Organism: Caenorhabditis elegans
Source: Alliance of Genome Resources curated wild-type expression

Genes expressed here (20):
- inx-3 (Innexin-3): (Nematoda Life Stage, immunohistochemistry) PMID:12679112
- nhr-2 (Nuclear hormone receptor family member nhr-2): (Nematoda Life Stage, in situ reporter) PMID:9133437; (Nematoda Life Stage, immunohistochemistry) PMID:9133437
- tbx-37 (T-box protein 37): (Nematoda Life Stage, in situ reporter) PMID:15056620
- glp-1 (glp-1/Notch intracellular domain): (Nematoda Life Stage, immunohistochemistry) PMID:8168128
- sun-1 (Sun domain-containing protein 1): (Nematoda Life Stage, immunohistochemistry) PMID:15100407
- pes-1 (Forkhead box protein pes-1): (Nematoda Life Stage, in situ reporter) PMID:8162851
- sdz-4 (F-box domain-containing protein): (Nematoda Life Stage, in situ reporter) PMID:15581881
- ceh-43 (Homeobox domain-containing protein;Homeobox protein ceh-43): (Nematoda Life Stage, in situ reporter) PMID:11747075
- cnd-1 (Neurogenic differentiation factor 1): (Nematoda Life Stage, in situ reporter) PMID:10976055; (Nematoda Life Stage, in situ reporter) PMID:18587405
- ref-1 (Regulator of fusion ref-1): (Nematoda Life Stage, in situ reporter) PMID:16376329
- plp-1 (Transcriptional activator plp-1): (Nematoda Life Stage, immunohistochemistry) PMID:19084000
- scc-1 (Sister chromatid cohesion protein 1): (Nematoda Life Stage, immunohistochemistry) PMID:12808038
- mes-3 (Polycomb protein mes-3): (Nematoda Life Stage, immunohistochemistry) PMID:11729149
- sdz-33 (F-box associated domain-containing protein sdz-33): (Nematoda Life Stage, in situ reporter) PMID:15581881
- egl-18 (Putative transcription factor egl-18): (Nematoda Life Stage, in situ reporter) PMID:11532911
- tbx-38 (T-box protein 38): (Nematoda Life Stage, immunohistochemistry) PMID:15056620; (Nematoda Life Stage, in situ reporter) PMID:15056620
- sdz-36 (SKN-1 Dependent Zygotic transcript): (Nematoda Life Stage, in situ reporter) PMID:15581881
- mrg-1 (Mortality factor related protein 1): (Nematoda Life Stage, immunohistochemistry) PMID:17215300
- elt-6 (Transcription factor elt-6): (Nematoda Life Stage, in situ reporter) PMID:11532911
- unc-40 (Netrin receptor unc-40): (Nematoda Life Stage, in situ reporter) PMID:8861903

Structure: ABalpa
embryonic cell
Identifier: WBbt:0006083
Parent terms: is a embryonic cell
